Organism: Xenopus tropicalis
Source: Alliance of Genome Resources disease annotations
Evidence codes: IEA electronic annotation

Associated genes (2):
- LOC100495196 (NADH dehydrogenase [ubiquinone] 1 alpha subcomplex subunit 2-like): implicated via orthology, IEA based on NDUFA2 (Hsa)
- ndufa2 (NADH:ubiquinone oxidoreductase subunit A2): implicated via orthology, IEA based on NDUFA2 (Hsa)

Disease: nuclear type mitochondrial complex I deficiency 13
A nuclear type mitochondrial complex I deficiency that has material basis in homozygous or compound heterozygous mutation in the NDUFA2 gene on chromosome 5q31.3.
Identifier: DOID:0112076
Synonyms: MC1DN13; NDUFA2-related condition
Parent terms: is a autosomal recessive disease; is a nuclear type mitochondrial complex I deficiency
